# cytoskeletal calyx

Organism: Rattus norvegicus
Source: Gene Ontology annotations
Aspect: cellular component
Evidence codes: IEA electronic annotation; ISO sequence orthology; ISS sequence or structural similarity

A large cytoskeletal structure located at the posterior end of the perinuclear theca of a mammalian sperm head. The nucleus is tightly associated with the calyx, which contains calicin and basic cylicin proteins.

Genes annotated directly (3):
- Cylc2 (cylicin 2): located in, IEA; ISO
- Cylc1 (cylicin 1): located in, IEA; ISO
- Ccin (calicin): located in, ISS; IEA; ISO

Identifier: GO:0033150
Parent terms: is a cellular anatomical structure; part of perinuclear theca
